Disease: Bardet-Biedl syndrome 5
Species: Rattus norvegicus
Database: Rat Genome Database disease ontology annotations
Description: A Bardet-Biedl syndrome that has material basis in homozygous mutation in the BBS5 gene on chromosome 2q31.
Identifier: DOID:0110127
Synonyms: BBS5; BBS5-related condition
Parent terms: is a Bardet-Biedl syndrome
Evidence codes: ISO sequence orthology; ISS sequence or structural similarity

Genes annotated directly (1):
- Bbs5 (Bardet-Biedl syndrome 5): ISO from OMIM; ISO from ClinVar PMID:11342895; ISS from MouseDO
